Activin receptor-like kinase-1 (ACVRL1)
Therapeutic Target Database, clinical trial target

Gene: ACVRL1
Synonyms: Serine/threonine-protein kinase receptor R3; SKR3; Activin receptor-like kinase 1; ALK-1; ACVRLK1; ACVRL1
Class: Kinase
EC number: EC 2.7.11.30
Function: Type I receptor for TGF-beta family ligands BMP9/GDF2 and BMP10 and important regulator of normal blood vessel development. On ligand binding, forms a receptor complex consisting of two type II and two type I transmembrane serine/threonine kinases. Type II receptors phosphorylate and activate type I receptors which autophosphorylate, then bind and activate SMAD transcriptional regulators. May bindactivin as well.

Drugs by highest clinical status
Phase 2: PF-03446962 (modulator)
Investigative: ML347 (inhibitor); LDN-214117 (inhibitor); PMID23639540C13r (inhibitor); PMID23639540C13d (inhibitor); PMID23639540C13a (inhibitor)
